Gene set: PMC9528698-NIHMS1835045-supplement-Supp Table 45 4.xlsx-TTN control-Gene TTN
Species: Homo sapiens
Database: Enrichr library Rummagene kinases
Study: PMC9528698
Set type: gene sets mined from supplementary tables of open-access papers
Resource: https://rummagene.com/

Genes (82):
SRGAP1 POFUT1 VXN HERPUD1 FGD2 MT-ATP6 MYL2 KLF9 FHL1 KCNE1 CFAP410 SEMA6D SLC1A3 LDHB DLG2 CCNB1IP1 ACTA1 PDK4 SARAF UBE3D KIAA0513 MXD3 LONRF1 FMN1 GRB10
INSR RCAN1 TSC22D3 MPPED2 ZBTB16 CHPT1 MS4A6E TNNC1 PTPRG NHSL1 FKBP5 CHCHD10 TMEM220 PRIMPOL TPD52 PRKCH ZNF846 YAF2 RGP1 TRNP1 SLITRK4 AGPAT5 MB LPCAT2 TMED10
FAR2 HYLS1 NPPB NCK2 HSPH1 GCNT1 P2RY12 CD163 ARRDC3 ACTC1 FAM216A STAMBPL1 MT-CO1 ELMO1 CSGALNACT1 ADGRG6 ANKRD22 CCND3 TNNI3 MS4A6A SANBR KCTD3 ERLIN2 MYH7 PPM1K
CPM PDE3B SMAP2 OGFRL1 PSTPIP2 FAM117B GLCCI1
